Organism: Rattus norvegicus
Source: Reactome, Enrichment Map gene sets
Note: members projected from human orthologs

Genes (5):
Apob, Apobr, Apoc1, Apoc4, Vldlr

Pathway: VLDL clearance
Identifier: 10186753
